Organism: Homo sapiens
Source: ChEA3 tissue library, prostate
Content: genes co-expressed with the factor in samples of this tissue

Co-expressed genes (300):
SAMD1, FAM171A2, TCF3, ADM5, TRAF7, RAVER1, CDR2L, SF3A2, PTBP1, GIT1, KLF16, SLC2A4RG, TRIM28, MEN1, CDH24, FZD2, KHSRP, TMUB1, MEX3D, DVL2, SACK1H, TSSK6, CTXN1, TP53I13, CSNK1G2,
REEP4, GMIP, NELFB, ZNF668, EIF5A, AKT1S1, DCAF15, PELP1, LSR, SIRT6, MAPK7, SNRPB, LSM14B, ZNF628, ARHGDIA, DYNC2I2, MOSPD3, POLD1, BSG, CFL1, PPAN-P2RY11, ADRM1, MAP1S, NDOR1, GMEB2,
SF3B4, COASY, ATP6V0C, RNF126, HSPBP1, ZNF598, CDPF1, ZNF777, TBC1D10B, PKP3, BCL2L12, ADAM15, SCAF1, TM9SF1, SAE1, SLC10A3, TMEM132A, ABHD8, RBM42, TAF6, MGAT4B, MBOAT7, BAG6, EDEM2, GNAS,
MAP2K2, WRAP53, LMNB2, TEDC2, SENP3, H1-10, LRFN3, POLRMT, TCFL5, TMEM250, WIZ, PPP4C, NR2F6, RPUSD1, PKN3, LLGL1, NCLN, DDA1, MCRS1, E2F1, AP2M1, ACTR5, YTHDF1, HNRNPL, SLC4A2,
ADAT3, PSMD3, MTA2, SLC27A4, U2AF2, SOWAHD, ANKRD13B, PKMYT1, JAG2, CHTF18, RP11-80H5.5, MRPL4, C17orf58, CLUH, NOC4L, TOR2A, ZNF48, ADISSP, WDR18, ERAL1, SH3GL1, HNRNPA0, RTN4R, SSBP4, TELO2,
DBN1, TRAF2, UBTD1, ZNF512B, TUBB4B, NSMF, ZNF787, PIGS, CHMP7, CFAP119, BORCS6, PLK1, RPS6KA4, MYBL2, FN3KRP, MRPL38, GAS2L1, SLC25A1, TKT, PLCB3, ST6GALNAC4, SGTA, LMAN2, ALYREF, ZNF408,
TAGLN2, TBL3, PRCC, TACC3, CCNE1, RALY, UBL7, RAB35, ZCCHC3, SLX9, CNTROB, NACC1, WDR5, SSNA1, PFN1, PITX1, TOMM40, BANF1, PRR7, ZMYND19, CHERP, GANAB, PPP2R5D, DNAAF5, SLC52A2,
REXO1, CTDNEP1, HAUS7, CIAPIN1, SMARCB1, ZDHHC12, FBXW5, CTB-50L17.10, PTGES2, STARD3, HNRNPAB, AAR2, IMPDH1, PPP1CA, APEX2, ZNF837, PPP5C, RNPEP, SARS2, RANGAP1, TAF6L, MRPL12, RPL4P5, RPS20P14, SETD1A,
LIMK1, KCTD5, DAXX, KIFC1, NT5DC2, RNF26, MCIDAS, RUVBL2, NELFA, C17orf100, UNC93B1, PAFAH1B3, MAP2K7, GPR137, BYSL, ZNF524, AXIN1, UBE2S, DOLPP1, MLF2, FBXL19, AURKB, EIF4H, PPDPF, PRAG1,
NHERF1, RAET1K, HMCES, BRME1, P4HB, SAPCD2, IRF2BP1, HNRNPM, PITPNM1, SOX12, STRN4, ENTREP3, XXYLT1, EMC6, CLDN23, MTA1, AGPAT2, INCENP, KIF18B, THAP11, CDC34, CTA-963H5.5, JUP, PRKACA, SAC3D1,
RPA1, LRRC3, MCM5, ZNF768, CEP131, TMEM184B, HSD17B1P1, BBLN, INTS9, TUBG1, RMI2, DDX54, CDC25B, PDF, ENTR1, PACSIN3, DAMA-236L13.20, CCNF, NAT14, TRABD, TNK1, AFG2B, CSK, FOXK2, UBL4A,
SRP68, ERF, CHMP1A, IFI27L1, MCM7, GTPBP6, SDHAF1, SAMD10, POLR2E, UBE2M, GNB2, URM1, PPP1R14B, KLC2, WDR46, RAE1, PDAP1, HNRNPUL2-BSCL2, GTF2H4, DHCR7, GNA11, BCL9L, IKBKG, ZNF865, CACTIN

Transcription factor: MYPOP (Myb related transcription factor, partner of profilin)
